GO term: catecholamine secretion
Species: Mus musculus
Database: Gene Ontology annotations
Description: The regulated release of catecholamines by a cell. The catecholamines are a group of physiologically important biogenic amines that possess a catechol (3,4-dihydroxyphenyl) nucleus and are derivatives of 3,4-dihydroxyphenylethylamine.
Identifier: GO:0050432
Parent terms: is a organic hydroxy compound transport; is a secretion by cell; is a nitrogen compound transport
Child terms with annotated genes: dopamine secretion (7); epinephrine secretion (2); norepinephrine secretion (2)
Aspect: biological process
Evidence codes: IMP mutant phenotype

Genes annotated directly (1):
- Cadps (Ca2+-dependent secretion activator): acts upstream of or within, IMP (occurs in adrenal medulla chromaffin cell; occurs in adrenal gland) PMID:15820695

Further genes annotated to more specific terms (10):
Comt, Gnat1, Kpna4, Ly6e, Nisch, Slc18a2, Tgm2, Vip, Xlr4a, Xlr4b
